# MP_BLISTERING

Organism: Mus musculus
Source: MSigDB 2026.2.Mm, Mammalian Phenotype Ontology

accumulation of fluid- filled thin walled structures under the epidermis or within the epidermis

Members (24):
- Lamc2 (laminin, gamma 2)
- Lamb3 (laminin, beta 3)
- Dst (dystonin)
- Fras1 (Fraser extracellular matrix complex subunit 1)
- Krt10 (keratin 10)
- Lama3 (laminin, alpha 3)
- Trp63 (transformation related protein 63)
- Frem1 (Fras1 related extracellular matrix protein 1)
- Plod3 (procollagen-lysine, 2-oxoglutarate 5-dioxygenase 3)
- Itga6 (integrin alpha 6)
- Pdgfc (platelet-derived growth factor, C polypeptide)
- Itgb4 (integrin beta 4)
- Tuft1 (tuftelin 1)
- Ksr1 (kinase suppressor of ras 1)
- Col17a1 (collagen, type XVII, alpha 1)
- Krt14 (keratin 14)
- Col7a1 (collagen, type VII, alpha 1)
- Krt1 (keratin 1)
- Dsg3 (desmoglein 3)
- Plec (plectin)
- Grip1 (glutamate receptor interacting protein 1)
- Spink5 (serine peptidase inhibitor, Kazal type 5)
- Krt9 (keratin 9)
- Jup (junction plakoglobin)

Exact source: MP:0001208
